Organism: Caenorhabditis elegans
Source: WormBase phenotype annotations
Further genes annotated only to more specific terms: 2246

Genes whose perturbation gives this phenotype (10):
- sma-4 (Dwarfin sma-4;MH2 domain-containing protein): (RNAi) WBPaper00042162
- nhr-25 (Nuclear hormone receptor family member nhr-25): (RNAi) WBPaper00004124
- src-1 (Tyrosine protein-kinase src-1): (RNAi) WBPaper00065557
- arf-1 (ADP-ribosylation factor 1-like 2): (RNAi) WBPaper00024631
- gpr-1 (G-protein regulator 1): (RNAi) WBPaper00005878
- lin-5 (Spindle apparatus protein lin-5): (RNAi) WBPaper00005878
- gpr-2 (G-protein regulator 2): (RNAi) WBPaper00005878
- sma-9 (Transcription factor sma-9): (RNAi) WBPaper00042162
- pmk-3 (Mitogen-activated protein kinase pmk-3;mitogen-activated protein kinase): (allele) WBPaper00049830
- cnx-1 (Calnexin): (allele) WBPaper00026928

Phenotype: larval development variant
Variations in the progression of a larva over time, from its formation to the mature structure compared to control. The larva is the early, immature form of an animal between hatching and adulthood.
Identifier: WBPhenotype:0000750
Parent terms: is a postembryonic development variant
Child terms with annotated genes: larval arrest (1883); dauer development phenotype (304); larval development retarded (9); L1 larval development variant (137); L2 larval development variant (28); L3 larval development variant (17); L4 larval development variant (8); molt variant (287)
